# L-homocysteine catabolic process

Organism: Gallus gallus
Source: Gene Ontology annotations
Aspect: biological process
Evidence codes: IBA biological aspect of ancestor; IEA electronic annotation

The chemical reactions and pathways resulting in the breakdown of L-homocysteine, the amino acid alpha-amino-gamma-mercaptobutanoic acid.

Genes annotated directly (3):
- CBS (cystathionine beta-synthase): involved in, IEA
- MTRR (5-methyltetrahydrofolate-homocysteine methyltransferase reductase): involved in, IEA
- BLMH (bleomycin hydrolase): involved in, IBA

Identifier: GO:0043418
Synonyms: homocysteine breakdown; homocysteine catabolism; homocysteine degradation
Parent terms: is a sulfur amino acid catabolic process; is a amino acid catabolic process; is a homocysteine metabolic process; is a non-proteinogenic amino acid catabolic process
